ARL6IP6
Homo sapiens, miEAA, NPInter precursor

microRNAs (3):
- hsa-mir-24-1
- hsa-mir-194-2
- hsa-mir-6766
